# CD34+

Organism: Homo sapiens
Source: Enrichr library Human Gene Atlas
Set type: genes expressed above or below average in a tissue or tissue sample
Resource: http://biogps.org/downloads/

Genes (644):
AARS2, AASDH, ABCC1, ABRAXAS1, ACAD9, ACCS, ACP6, ACSS1, ADAT2, ADNP2, AK2, AKAP8L, ALDH16A1, ALDH18A1, ALG1, ALG6, ALKBH2, ALKBH3, ALS2, AMMECR1L, ANAPC5, ANAPC7, ANGPT1, ANKLE2, ANKRD17,
ANKRD27, AP3M1, ARHGAP15, ARHGAP22, ARHGEF2, ARID2, ARL14EP, ARMC10, ARMH1, ARV1, ASNSD1, ASXL1, ATF2, ATF6B, ATP23, ATP5MC2, ATP5PO, ATP6V0A2, ATP8B4, ATXN7L3B, BAG5, BAHCC1, BCL11A, BCLAF1, BMS1,
BRAP, BRAT1, C19orf48P, C1orf52, C1QTNF4, C9orf85, CAD, CAMTA1, CAND1, CARD19, CASP6, CBFA2T3, CBLL1, CCDC14, CCHCR1, CCNJ, CCT6A, CD40LG, CDC7, CDCA7, CDK6, CDKN2AIP, CEBPZ, CELF2, CENPF,
CENPU, CEP192, CEP70, CEP83, CFAP20, CGREF1, CHAF1A, CHAMP1, CHD1L, CHTF18, CLEC11A, CLK2, CMSS1, CMTM7, CNKSR3, CNOT10, CNOT6, CNRIP1, CNTRL, COA5, COA7, COMMD7, COPS5, CPA3, CPAP,
CPSF1, CPSF3, CPSF6, CPSF7, CPT1A, CRHBP, CSE1L, CSPP1, CSTF1, CSTF2T, CTD-2090I13.4, CTNNBL1, CWC27, CZIB, DCAF7, DCTN5, DCTPP1, DCUN1D5, DDAH2, DDX1, DDX11, DDX27, DDX3Y, DDX42, DDX52,
DENR, DFFB, DHX15, DHX35, DHX40, DHX9, DKC1, DLEU1, DMAP1, DNAAF2, DNAJC11, DNAJC21, DNAJC9, DNM1L, DNTT, DPF2, DPPA4, DROSHA, DUS3L, DUT, E2F3, EBPL, EDC4, EEFSEC, EFL1,
EGFL7, EHMT2, EIF2B5, EIF3A, EIF3D, EIF4ENIF1, ELAC2, EP400, EPC2, EPM2A, EREG, ERG, ERLIN1, ESF1, ETV6, EWSR1, EXOC4, EXOC6, EXOSC2, EXOSC3, EXTL2, FAM234A, FAM30A, FAN1, FANCG,
FANCL, FARS2, FBXL6, FBXO11, FBXO42, FBXO45, FBXW11, FBXW9, FDXACB1, FHIP2A, FIGNL1, FKBP4, FLJ20974, FLT3, FN3KRP, FUBP1, FUT4, FYTTD1, GALNT1, GALNT7, GAR1, GATA2, GEMIN5, GINS1, GLA,
GNA15, GPSM1, GPSM2, GRB10, GTF2H1, GTPBP8, GTSE1, GUCY1A1, GUSB, HACD1, HACL1, HAUS5, HCFC1, HDHD2, HEATR5B, HECTD1, HEXIM1, HINT1, HK2, HMGB1, HMGXB4, HNRNPA1, HNRNPD, HNRNPH3, HNRNPLL,
HNRNPM, HNRNPR, HNRNPU, HOXA9, HPGDS, HPS4, HSH2D, IDS, IFT74, IGLL1, ILF2, ILF3, IMMP2L, IMPDH2, ING2, INIP, INKA1, INPP5E, INTS10, INTS13, INTS3, INTS7, INTS8, IRAK1BP1, IRF2BP2,
ITGA2B, IWS1, JADE1, JAGN1, JARID2, JKAMP, JRK, KCNE5, KEAP1, KHDRBS1, KHSRP, KIF23, KIT, KLF16, KNOP1, KPNA1, KPNB1, KRR1, L3HYPDH, LARP1, LARS1, LMO2, LOC114659, LOC125150, LOC219854,
LOC221143, LOC284422, LOC340061, LOC619383, LOC84663, LOC91316, LRBA, LRPPRC, LSG1, LSM5, LSM7, LYPLA2, LYPLA2P1, LZTS2, MACF1, MACROH2A1, MAFG, MAGOH, MAN2A2, MAPK14, MCAM, MCM2, MCM3, MCM9, ME3,
MED12, MED13L, MED20, MESD, METTL1, METTL26, MEX3B, MGA, MGC15912, MGST2, MIEF1, MIGA2, MLLT3, MPHOSPH6, MPHOSPH9, MPL, MPO, MRPL1, MRPL45, MRPL47, MRPS31, MS4A3, MSH6, MTF2, MTHFD1,
MTIF3, MTR, MTREX, MYB, MYBBP1A, MYC, MYO15B, MZF1, NAA38, NACA, NADK2, NAP1L1, NARS2, NASP, NAT10, NCBP3, NCOA2, NEDD4, NFATC2IP, NFRKB, NGLY1, NIFK, NMRAL1, NNT, NOL11,
NOL8, NOLC1, NOP14, NOP56, NPHP4, NPR3, NRIP1, NRM, NSMAF, NSUN2, NUCB2, NUCKS1, NUDC, NUDT15, NUP107, NUP133, NUP205, NUP54, NUP85, NUP98, NVL, OBI1, OGFOD2, ORC6, OSGEP,
P2RX1, PABIR2, PCGF6, PCLAF, PCM1, PDCD6, PDS5A, PDZD8, PES1, PEX26, PHF10, PHF23, PHF5A, PHF6, PHIP, PIGM, PIGN, PIGY, PIKFYVE, PLAGL1, PLPPR3, PLXND1, PML, PMPCB, PMS2P1,
PMS2P5, PNN, POC5, POGLUT1, POLD3, POLE, POLE2, POLG2, POLR1C, POLR2D, PPA2, PPHLN1, PPIH, PPIL3, PPM1D, PPRC1, PROM1, PRORP, PRP4K, PRPF19, PRPF4, PSMA1, PSMA2, PSMA6, PSTPIP2,
PTMA, PTRHD1, PUS7, QARS, QTGAL, RAB7B, RBBP6, RBBP8, RBFA, RBM10, RBM12, RBM14, RBM17, RCCD1, RECQL4, REST, REV1, RFC5, RFWD3, RIF1, RIOK1, RIP, RITA1, RNF138, RNF24,
RNPS1, ROBO3, RPL22, RPL3, RPL31, RPL7L1, RPP40, RPS21, RPS9, RREB1, RRN3, RRP9, RSL1D1, RTF1, RUFY1, RUNX1, RWDD3, RXYLT1, S100PBP, SAMD13, SAMTOR, SAPCD1, SAXO6, SBNO1, SCAF4,
SEPHS1, SERPINB1, SET, SETD1A, SETD4, SF3A3, SF3B3, SHQ1, SIRAL1, SLC15A2, SLC25A15, SLC25A26, SLC25A36, SLC33A1, SLC35B4, SLC39A3, SLC39A8, SLC40A1, SLC71A2, SLC8A1, SLF2, SLTM, SMAD1, SMARCC1, SMC3,
SMC5, SMG8, SMIM26, SMIM3, SNAPC4, SNRNP35, SNRPA, SNRPC, SNRPD1, SNUPN, SOX4, SPNS3, SPPL2B, SRP72, SRSF1, SRSF10, SRSF3, SRSF7, SS18L2, SSU72, SSX2IP, STT3B, SUCNR1, SUGP2, SYNCRIP,
SYNGR1, TAB1, TADA1, TAF15, TAF1C, TAF5L, TAMM41, TARBP1, TBC1D15, TBC1D23, TBCE, TBP, TCF12, TELO2, TFAM, THEM4, THOC1, THOC2, THOC6, THUMPD3, TIAL1, TIMM8A, TM7SF3, TMCO6, TMEM106A,
TMEM107, TMEM126A, TMEM161A, TMEM164, TMEM68, TNFSF4, TOE1, TOMM34, TOMM40L, TOP2B, TOPBP1, TP53RK, TPI1, TPR, TPRKB, TRA2B, TREX1, TRIM24, TRIM27, TRMT1, TRMT10C, TRMT11, TRMT13, TSN, TUBGCP3,
TWNK, TYMS, TYW2, U2AF1, U2SURP, UBAP2, UHRF1, UHRF2, UMPS, UNG, UPF2, UQCC2, URB2, USP1, USP21, USP48, UTP14A, UTP18, VANGL1, VIRMA, VPREB1, VPS13D, VPS54, WDFY2, WDR41,
WDR45B, WDR46, WDR5, WDR59, WDR76, WDR83OS, XPO5, YIF1B, YLPM1, YRDC, YTHDF2, ZBED3, ZBTB35, ZC3H13, ZC3H8, ZCCHC8, ZFP91, ZMYM4, ZMYND8, ZNF117, ZNF133, ZNF135, ZNF146, ZNF18, ZNF184,
ZNF189, ZNF202, ZNF22, ZNF3, ZNF317, ZNF33B, ZNF343, ZNF408, ZNF45, ZNF512, ZNF521, ZNF562, ZNF622, ZNF665, ZNF692, ZNF792, ZNF84, ZNHIT6, ZZZ3
